Organism: Homo sapiens
Source: miEAA, GO Annotations indirect mature

microRNAs (2):
- hsa-miR-7-5p
- hsa-miR-335-5p

microRNA set: saturated monocarboxylic acid metabolic process (GO:0032788)
